Lamellar body
Homo sapiens, Enrichr library Jensen COMPARTMENTS

Set type: proteins located in a subcellular compartment
Resource: http://compartments.jensenlab.org/

Genes (17):
NAPSA RAB7A SFTPA1 KLK5 LAMP3 SFTPA2 CTSH LAMP1 SFTPC SFTPB SFTPD CKAP4 SFTA3 SMPD1 SPINK5 ABCA12 ABCA3
